GO term: soft palate development
Species: Danio rerio
Database: Gene Ontology annotations
Description: The biological process whose specific outcome is the progression of the soft palate from an initial condition to its mature state. This process begins with the formation of the structure and ends with the mature structure, whatever form that may be including its natural destruction. The soft palate is the posterior portion of the palate extending from the posterior edge of the hard palate.
Identifier: GO:0060023
Synonyms: palatum molle development; velum palatum development
Parent terms: is a animal gross anatomical part developmental process; part of secondary palate development
Aspect: biological process
Evidence codes: ISS sequence or structural similarity

Genes annotated directly (1):
- tbx1 (T-box transcription factor 1): involved in, ISS
